# Suppression of phagosomal maturation

Organism: Homo sapiens
Source: Harmonizome dataset Reactome Pathways 2024
Set type: pathway
Association: protein-pathway associations from curated pathways
Measurement: association by literature curation

Genes (13):
- CORO1A (coronin 1A)
- ATP6V1H (ATPase H+ transporting V1 subunit H)
- RPS27A (ribosomal protein S27a)
- KPNA1 (karyopherin subunit alpha 1)
- KPNB1 (karyopherin subunit beta 1)
- VPS33B (VPS33B late endosome and lysosome associated)
- UBC (ubiquitin C)
- RAB5A (RAB5A, member RAS oncogene family)
- NOS2 (nitric oxide synthase 2)
- RAB7A (RAB7A, member RAS oncogene family)
- HGS (hepatocyte growth factor-regulated tyrosine kinase substrate)
- UBB (ubiquitin B)
- UBA52 (ubiquitin A-52 residue ribosomal protein fusion product 1)

Link: https://reactome.org/PathwayBrowser/#/R-HSA-9637687
